Relations of Homo sapiens TMEM59 in curated interaction databases, through Pathway Commons

TMEM59 interacts with A4GNT (BioGRID) [PMID 33961781]; ABCA3 (BioGRID) [PMID 33961781]; ABCB6 (BioGRID) [PMID 33961781]; ABHD14A (BioGRID) [PMID 33961781]; ADAM9 (BioGRID) [PMID 33961781]; ADGRG5 (BioGRID) [PMID 33961781]; ADGRL1 (BioGRID) [PMID 33961781]; ALG5 (BioGRID) [PMID 33961781]; ANPEP (BioGRID) [PMID 34709727]; AP1M1 (IntAct) [PMID 23376921]; AP2M1 (IntAct) [PMID 23376921]; APOE (BioGRID) [PMID 33961781]; ATG16L1 (IntAct/BioGRID) [PMID 23376921, 27273576, 35311452]; ATP2B3 (BioGRID) [PMID 33961781]; ATP7A (BioGRID) [PMID 33961781]; B3GAT1 (BioGRID) [PMID 34079125]; B3GAT2 (BioGRID) [PMID 33961781]; B3GAT3 (BioGRID) [PMID 33961781]; B3GNT2 (BioGRID) [PMID 33961781]; B4GALT1 (BioGRID) [PMID 33961781]; B4GALT3 (BioGRID) [PMID 33961781]; B4GALT5 (BioGRID) [PMID 33961781]; B4GALT6 (BioGRID) [PMID 33961781]; B4GALT7 (BioGRID) [PMID 33961781]; B4GAT1 (BioGRID) [PMID 33961781].
TMEM59 interacts with BMPR1A (BioGRID) [PMID 33961781]; CA9 (BioGRID) [PMID 28692057]; CALHM2 (BioGRID) [PMID 33961781]; CBLN4 (BioGRID) [PMID 33961781]; CD1B (BioGRID) [PMID 33961781]; CEACAM21 (BioGRID) [PMID 33961781]; CEP131 (BioGRID) [PMID 33961781]; CFC1 (BioGRID) [PMID 33961781]; CHPT1 (BioGRID) [PMID 33961781]; CHST11 (BioGRID) [PMID 33961781]; CHST12 (BioGRID) [PMID 33961781]; CHST8 (BioGRID) [PMID 33961781]; CHSY1 (BioGRID) [PMID 33961781]; CLEC4D (BioGRID) [PMID 34709727]; CLEC4E (BioGRID) [PMID 34709727]; CNPY3 (BioGRID) [PMID 36966971]; COLEC12 (BioGRID) [PMID 33961781]; CORT (BioGRID) [PMID 33961781]; CPT1A (BioGRID) [PMID 33961781]; CRP (BioGRID) [PMID 33961781]; CSGALNACT2 (BioGRID) [PMID 33961781]; CUL7 (BioGRID) [PMID 24711643]; CUX1 (BioGRID) [PMID 33961781]; CXCR4 (BioGRID) [PMID 33961781]; DIPK1A (BioGRID) [PMID 33961781].
TMEM59 interacts with DKKL1 (BioGRID) [PMID 33961781]; DNAJC5 (BioGRID) [PMID 33957083]; DPP4 (BioGRID) [PMID 34709727]; DSE (BioGRID) [PMID 33961781]; DYRK1A (IntAct) [PMID 35914814]; EDDM3A (BioGRID) [PMID 33961781]; EFNB1 (BioGRID) [PMID 33961781]; ELAVL1 (BioGRID) [PMID 19322201]; ELOVL5 (BioGRID) [PMID 34079125]; EMILIN2 (BioGRID) [PMID 33961781]; ENPP4 (BioGRID) [PMID 33961781]; ENTPD7 (BioGRID) [PMID 33961781]; EPHX4 (BioGRID) [PMID 33961781]; ERRFI1 (BioGRID) [PMID 20351267]; ESR2 (BioGRID) [PMID 29509190]; EXT1 (BioGRID) [PMID 33961781]; FAM234B (BioGRID) [PMID 33961781]; FASTKD5 (BioGRID) [PMID 33961781]; FGFR1 (BioGRID) [PMID 33961781]; FGFR4 (BioGRID) [PMID 33961781]; FJX1 (BioGRID) [PMID 33961781]; FKRP (BioGRID) [PMID 33961781]; FKTN (BioGRID) [PMID 33961781]; FUT1 (BioGRID) [PMID 33961781]; GALNT2 (BioGRID) [PMID 33961781].
TMEM59 interacts with GGA1 (BioGRID) [PMID 33961781]; GGA3 (BioGRID) [PMID 33961781]; GJA1 (BioGRID) [PMID 33961781]; GJC1 (BioGRID) [PMID 33961781]; GLCE (BioGRID) [PMID 33961781]; GLT8D1 (BioGRID) [PMID 33961781]; GOLIM4 (BioGRID) [PMID 33961781]; GOLM1 (BioGRID) [PMID 33961781]; GOSR1 (BioGRID) [PMID 33961781]; GPR50 (BioGRID) [PMID 33961781]; GPR89A (BioGRID) [PMID 33961781]; GPR89B (BioGRID) [PMID 33961781]; HLA-C (BioGRID) [PMID 33961781]; HLA-DRB1 (BioGRID) [PMID 33961781]; HNF4A (BIND) [PMID 14988562]; HS6ST1 (BioGRID) [PMID 33961781]; HS6ST2 (BioGRID) [PMID 33961781]; IFITM1 (BioGRID) [PMID 34709727]; IFNE (BioGRID) [PMID 33961781]; IL20 (BioGRID) [PMID 33961781]; IL20RB (IntAct/BioGRID) [PMID 26186194, 28514442, 33961781]; IQCB1 (BioGRID) [PMID 33961781]; ISLR (BioGRID) [PMID 33961781]; ITFG1 (BioGRID) [PMID 25437307]; KCNT2 (BioGRID) [PMID 33961781].
TMEM59 interacts with LAPTM4B (BioGRID) [PMID 33961781]; LMBR1 (BioGRID) [PMID 33961781]; LMBR1L (BioGRID) [PMID 31073040]; LMBRD2 (BioGRID) [PMID 33961781]; LPCAT4 (BioGRID) [PMID 33961781]; LRFN1 (BioGRID) [PMID 33961781]; LRP10 (BioGRID) [PMID 33961781]; LRP12 (BioGRID) [PMID 33961781]; MAN1A1 (BioGRID) [PMID 33961781]; MAN1A2 (BioGRID) [PMID 33961781]; MAN2A2 (BioGRID) [PMID 33961781]; MAP1LC3A (IntAct) [PMID 23376921]; MGAT1 (BioGRID) [PMID 33961781]; MGAT5 (BioGRID) [PMID 33961781]; MMP15 (BioGRID) [PMID 33961781]; NMU (BioGRID) [PMID 33961781]; NRSN1 (BioGRID) [PMID 33961781]; NSG2 (BioGRID) [PMID 33961781]; NTRK1 (BioGRID) [PMID 25921289]; P2RY6 (IntAct/BioGRID) [PMID 30833792]; PARP2 (IntAct) [PMID 21812934]; PCDHA8 (BioGRID) [PMID 33961781]; PDE3B (BioGRID) [PMID 26186194]; PGAP4 (BioGRID) [PMID 33961781]; PMCH (BioGRID) [PMID 33961781].
TMEM59 interacts with POMGNT2 (BioGRID) [PMID 33961781]; POMK (IntAct/BioGRID) [PMID 32707033, 33961781]; POMT2 (BioGRID) [PMID 33961781]; PRKD2 (BioGRID) [PMID 30652415]; PRTN3 (BioGRID) [PMID 33961781]; PTPRS (BioGRID) [PMID 33961781]; QSOX2 (BioGRID) [PMID 33961781]; RAC3 (BioGRID) [PMID 31871319]; RHOB (BioGRID) [PMID 31871319]; RHOC (BioGRID) [PMID 31871319]; RHOG (BioGRID) [PMID 31871319]; RHOH (BioGRID) [PMID 31871319]; RHOJ (BioGRID) [PMID 31871319]; RHOQ (BioGRID) [PMID 31871319]; RHOU (BioGRID) [PMID 31871319]; RND1 (BioGRID) [PMID 31871319]; RNF128 (BioGRID) [PMID 33961781]; RYK (BioGRID) [PMID 21875946]; SCAP (BioGRID) [PMID 33961781]; SCCPDH (BioGRID) [PMID 33961781]; SFTPC (BioGRID) [PMID 33961781]; SGCA (BioGRID) [PMID 33961781]; SLC25A17 (BioGRID) [PMID 33961781]; SLC26A2 (BioGRID) [PMID 33961781]; SLC27A6 (BioGRID) [PMID 33961781].
TMEM59 interacts with SPPL3 (BioGRID) [PMID 33961781]; SQSTM1 (BioGRID) [PMID 33545068]; SREBF2 (BioGRID) [PMID 33961781]; ST6GALNAC6 (BioGRID) [PMID 33961781]; ST8SIA2 (BioGRID) [PMID 33961781]; ST8SIA3 (BioGRID) [PMID 33961781]; STX8 (BioGRID) [PMID 33961781]; SYNGR3 (BioGRID) [PMID 33961781]; TGOLN2 (BioGRID) [PMID 35696571]; TIMP3 (BioGRID) [PMID 33961781]; TMED4 (BioGRID) [PMID 33961781]; TMEM192 (BioGRID) [PMID 33545068]; TMEM30A (BioGRID) [PMID 26186194, 33961781]; TMEM43 (BioGRID) [PMID 33961781]; TMEM59L (BioGRID) [PMID 33961781]; TMPRSS11B (BioGRID) [PMID 34709727]; TMPRSS4 (BioGRID) [PMID 34709727]; TNFRSF10B (BioGRID) [PMID 33961781]; TNFSF9 (BioGRID) [PMID 33961781]; TOLLIP (BioGRID) [PMID 33545068]; TOR1B (BioGRID) [PMID 33961781]; TPST2 (BioGRID) [PMID 33961781]; TRIM32 (BioGRID) [PMID 33961781]; TSPAN12 (IntAct) [PMID 19587294]; TYW1 (BioGRID) [PMID 26186194].
TMEM59 interacts with UGCG (BioGRID) [PMID 33961781]; UGT1A7 (BioGRID) [PMID 33961781]; UGT8 (BioGRID) [PMID 33961781]; UPK2 (BioGRID) [PMID 33961781]; UST (BioGRID) [PMID 33961781]; VAMP4 (BioGRID) [PMID 33961781]; VANGL2 (BioGRID) [PMID 33961781]; YES1 (BioGRID) [PMID 33961781]; ZDHHC9 (BioGRID) [PMID 33961781]; ZMYM6 (BioGRID) [PMID 33961781].